Organism: Caenorhabditis elegans
Source: WormEnrichr library Coexpression Predicted GO Biological Process 2018
Set type: genes predicted for the term from their co-expression with genes already linked to it

Genes (187):
acin-1, afd-1, ain-2, alg-2, ani-1, arf-1, arx-6, asd-1, ash-2, atg-16.2, atg-18, atg-5, bir-1, bra-1, brc-1, C06E1.9, C17H11.6, cap-1, cap-2, cav-1, cbp-1, ccr-4, cdc-14, cdc-25.2, cdl-1,
cdt-1, ced-10, ced-9, ceh-20, ceh-38, ceh-43, cfim-1, chaf-1, chd-3, cht-1, cit-1.2, cks-1, cnt-2, coh-1, copz-1, cox-5A, csk-1, cst-1, cyd-1, dao-5, dct-1, dnc-1, dpff-1, dpy-22, dpy-26,
dpy-27, dpy-30, egl-27, ekl-4, elof-1, epc-1, epg-7, ergi-3, exc-4, exos-7, eya-1, F22B5.10, F54E7.9, fkb-2, flwr-1, fndc-1, fox-1, garr-1, gei-4, gnrr-2, gsp-2, ham-3, hcp-6, hda-3, hel-1,
his-72, hlh-2, hmg-1.1, hmg-1.2, hrpa-1, hsb-1, jmjd-2, kal-1, kin-10, kle-2, let-418, let-526, let-60, let-607, lgg-1, lgl-1, lin-40, lin-54, lin-65, lin-66, lnp-1, lsm-3, lsy-12, lsy-2, luc-7L,
maea-1, mafr-1, mag-1, mcd-1, mdt-10, mdt-18, mec-8, mig-13, mig-2, nfyb-1, nhr-25, nob-1, nono-1, nsy-1, ntl-2.1, nurf-1, ogt-1, panl-3, pbrm-1, pig-1, pix-1, pkn-1, pola-1, pole-4, pop-1,
pph-6, puf-9, rbm-22, rbr-2, riok-2, rnp-3, rnp-4, rnp-7, rsp-2, rsp-4, rsp-6, rsp-8, sam-4, saps-1, sax-3, sdn-1, sel-12, set-1, set-16, set-26, sex-1, sftb-2, sld-5, smk-1, smo-1,
snfc-5, snr-1, snr-3, snr-4, snr-7, snrp-3, snu-13, sop-2, sor-1, spk-1, sqst-1, sucl-1, swan-1, swsn-1, sys-1, syx-3, taf-10, tam-1, top-1, trpp-1, uaf-2, ubc-16, ubc-3, unc-130, unc-62,
unc-84, vhl-1, W09C5.1, W09G3.8, wdr-46, wnk-1, xnp-1, xpo-1, Y48A6B.3, Y53G8AR.9, zfp-3, zmp-1

Gene set: regulation of translational initiation (GO:0006446)
